# regulation of NK T cell differentiation

Organism: Macaca mulatta
Source: Gene Ontology annotations
Aspect: biological process
Evidence codes: IEA electronic annotation

Any process that modulates the frequency, rate or extent of natural killer T cell differentiation.

Genes annotated directly (1):
- PRDM1 (PR/SET domain 1): involved in, IEA

Further genes annotated to more specific terms (1):
- ZBTB16 (zinc finger and BTB domain containing 16)

Identifier: GO:0051136
Synonyms: regulation of natural killer T cell differentiation; regulation of natural T cell differentiation; regulation of NK T lymphocyte differentiation; regulation of NK T-cell differentiation; regulation of NK T-lymphocyte differentiation; regulation of NKT cell differentiation
Parent terms: is a regulation of alpha-beta T cell differentiation
Regulates: regulates NK T cell differentiation
Child terms with annotated genes: positive regulation of NK T cell differentiation (1)
